adrenocorticotropic hormone deficiency
Drosophila melanogaster, Alliance of Genome Resources disease annotations

A hypopituitarrium that is characterized by a decreased or absent production of adrenocorticotropic hormone by the pituitary gland.

Identifier: DOID:0080150
Synonyms: ACTH deficiency; IAD; isolated ACTH deficiency; TBX19-RELATED CONDITION
Parent terms: is a genetic disease; is a Adrenal Insufficiency; is a hypopituitarism; is a hypoglycemia
Evidence codes: IEA electronic annotation

Associated genes (1):
- byn (brachyenteron): implicated via orthology, IEA based on TBX19 (Hsa), Tbx19 (Mmu)
